Set: Fetal Alcohol Spectrum Disorders
Species: Homo sapiens
Database: Enrichr library Rare Diseases GeneRIF Gene Lists
Set type: genes associated with a disease
Resource: https://www.ncbi.nlm.nih.gov/gene/about-generif

Genes (21):
- EIF2AK2 (eukaryotic translation initiation factor 2 alpha kinase 2)
- ADH1B (alcohol dehydrogenase 1B (class I), beta polypeptide)
- LAMA1 (laminin subunit alpha 1)
- L1CAM (L1 cell adhesion molecule)
- DRD4 (dopamine receptor D4)
- KCNJ2 (potassium inwardly rectifying channel subfamily J member 2)
- GSC (goosecoid homeobox)
- NDEL1 (nudE neurodevelopment protein 1 like 1)
- SGCE (sarcoglycan epsilon)
- ITGB3 (integrin subunit beta 3)
- GABRB1 (gamma-aminobutyric acid type A receptor subunit beta1)
- MECP2 (methyl-CpG binding protein 2)
- ERCC6L (ERCC excision repair 6 like DNA helicase)
- SLC6A3 (solute carrier family 6 member 3)
- PCDHB14 (protocadherin beta 14)
- VIP (vasoactive intestinal peptide)
- ITGB5 (integrin subunit beta 5)
- BDNF (brain derived neurotrophic factor)
- SPP1 (secreted phosphoprotein 1)
- PGF (placental growth factor)
- LAMB1 (laminin subunit beta 1)
